Chd1 (chromodomain helicase DNA binding protein 1)
Mus musculus, RegNetwork

Targets (6):
- H3c10 (H3 clustered histone 10)
- H3c11 (H3 clustered histone 11)
- H3c7 (H3 clustered histone 7)
- H3c8 (H3 clustered histone 8)
- H3f3a (H3.3 histone A)
- Pou5f1 (POU domain, class 5, transcription factor 1)
